# 5-lipoxygenase complex

Organism: Homo sapiens
Source: Enrichr library Jensen COMPARTMENTS
Set type: proteins located in a subcellular compartment
Resource: http://compartments.jensenlab.org/

Genes (77):
- ADAM10 (ADAM metallopeptidase domain 10)
- ALOX12 (arachidonate 12-lipoxygenase, 12S type)
- ALOX15 (arachidonate 15-lipoxygenase)
- ALOX5 (arachidonate 5-lipoxygenase)
- ALOX5AP (arachidonate 5-lipoxygenase activating protein)
- APP (amyloid beta precursor protein)
- B4DTY9
- BACE1 (beta-secretase 1)
- BAD (BCL2 associated agonist of cell death)
- CASP3 (caspase 3)
- CCR2 (C-C motif chemokine receptor 2)
- COTL1 (coactosin like F-actin binding protein 1)
- CSF2 (colony stimulating factor 2)
- CYSLTR1 (cysteinyl leukotriene receptor 1)
- CYSLTR2 (cysteinyl leukotriene receptor 2)
- DCLK1 (doublecortin like kinase 1)
- DSG4 (desmoglein 4)
- FLOT1 (flotillin 1)
- GGT5 (gamma-glutamyltransferase 5)
- GPR17 (G protein-coupled receptor 17)
- GPR32 (G protein-coupled receptor 32)
- GSAP (gamma-secretase activating protein)
- GSS (glutathione synthetase)
- HELT (helt bHLH transcription factor)
- HRH1 (histamine receptor H1)
- HSA-LET-7I-5P
- HSA-MIR-135A-5P
- HSA-MIR-146B-5P
- HSA-MIR-199A-5P
- HSA-MIR-208A-3P
- HSA-MIR-219A-5P
- HSA-MIR-302D-3P
- IBSP (integrin binding sialoprotein)
- IL1B (interleukin 1 beta)
- ITGAM (integrin subunit alpha M)
- LGALS2 (galectin 2)
- LOX (lysyl oxidase)
- LPAR3 (lysophosphatidic acid receptor 3)
- LPCAT1 (lysophosphatidylcholine acyltransferase 1)
- LRRC8A (leucine rich repeat containing 8 VRAC subunit A)
- LTA4H (leukotriene A4 hydrolase)
- LTB4R (leukotriene B4 receptor)
- LTB4R2 (leukotriene B4 receptor 2)
- LTC4S (leukotriene C4 synthase)
- MCHR2 (melanin concentrating hormone receptor 2)
- MEF2A (myocyte enhancer factor 2A)
- MERTK (MER proto-oncogene, tyrosine kinase)
- MGST2 (microsomal glutathione S-transferase 2)
- MGST3 (microsomal glutathione S-transferase 3)
- NCF1 (neutrophil cytosolic factor 1)
- NCSTN (nicastrin)
- P2RY2 (purinergic receptor P2Y2)
- PCLAF (PCNA clamp associated factor)
- PDE4D (phosphodiesterase 4D)
- PEDS1 (plasmanylethanolamine desaturase 1)
- PLA2G10 (phospholipase A2 group X)
- PLA2G1B (phospholipase A2 group IB)
- PLA2G2A (phospholipase A2 group IIA)
- PLA2G2F (phospholipase A2 group IIF)
- PLA2G4A (phospholipase A2 group IVA)
- PLA2G5 (phospholipase A2 group V)
- PLIN2 (perilipin 2)
- PPARA (peroxisome proliferator activated receptor alpha)
- PPARG (peroxisome proliferator activated receptor gamma)
- PSENEN (presenilin enhancer, gamma-secretase subunit)
- PTAFR (platelet activating factor receptor)
- PTGES (prostaglandin E synthase)
- PTGS1 (prostaglandin-endoperoxide synthase 1)
- PTGS2 (prostaglandin-endoperoxide synthase 2)
- RFTN1 (raftlin, lipid raft linker 1)
- RNASE3 (ribonuclease A family member 3)
- RORA (RAR related orphan receptor A)
- RORB (RAR related orphan receptor B)
- RPA3 (replication protein A3)
- TBX2 (T-box transcription factor 2)
- TNF (tumor necrosis factor)
- TSHZ1 (teashirt zinc finger homeobox 1)
